progressive supranuclear palsy
Homo sapiens, Rat Genome Database disease ontology annotations

A movement disease that is characterized by serious and progressive problems with control of gait and balance, along with complex eye movement and thinking problems. It involves gradual deterioration and death of specific volumes of the brain.

Identifier: DOID:678
Synonyms: Familial Progressive Supranuclear Palsy; Progressive Supranuclear Ophthalmoplegia; progressive supranuclear palsies; PSP; Richardson's Syndrome; Richardson Syndrome
Parent terms: is a movement disease; is a ophthalmoplegia; is a basal ganglia disease; is a tauopathy
Child terms with annotated genes: Progressive Supranuclear Palsy 1 (1); Progressive Supranuclear Palsy Atypical (1)
Evidence codes: EXP inferred from experiment; IAGP association of genotype and phenotype; IDA direct assay; IEP expression pattern

Genes annotated directly (11):
- EIF2AK3 (eukaryotic translation initiation factor 2 alpha kinase 3): EXP from CTD PMID:21685912
- MAP2K6 (mitogen-activated protein kinase kinase 6): IDA PMID:12392790
- TRA2B (transformer 2 beta homolog): EXP from CTD PMID:25402454
- MAPT (microtubule associated protein tau): EXP from CTD PMID:12325083; IAGP PMID:15792962; IAGP PMID:19879020; 1 more | onset, IAGP PMID:16839689
- STX6 (syntaxin 6): EXP from CTD PMID:21685912
- SOD1 (superoxide dismutase 1): IEP PMID:11879807
- MOBP (myelin associated oligodendrocyte basic protein): EXP from CTD PMID:21685912
- SRSF2 (serine and arginine rich splicing factor 2): EXP from CTD PMID:25402454
- OGG1 (8-oxoguanine DNA glycosylase): IEP PMID:15841414
- TARDBP (TAR DNA binding protein): IEP PMID:20512649
- NAT2 (N-acetyltransferase 2): IAGP PMID:22424094
